Organism: Mus musculus
Source: miEAA, GO Annotations indirect mature

microRNAs (15):
mmu-miR-1b-5p, mmu-miR-297b-3p, mmu-miR-376c-3p, mmu-miR-466a-3p, mmu-miR-466b-3p, mmu-miR-466c-3p, mmu-miR-466d-3p, mmu-miR-466e-3p, mmu-miR-466m-3p, mmu-miR-466n-3p, mmu-miR-466o-3p, mmu-miR-466p-3p, mmu-miR-467g, mmu-miR-669f-3p, mmu-miR-669m-3p

microRNA set: regulation of neurotransmitter levels (GO:0001505)
